Organism: Homo sapiens
Source: ChEA3 tissue library, breast
Content: genes co-expressed with the factor in samples of this tissue

Co-expressed genes (300):
PYHIN1, CRTAM, FYN, HCLS1, GZMA, KLRB1, TBX21, RP11-693N9.2, CD69, KLRG1, P2RY10, CD96, TIGIT, BCL11B, CD3E, CD40LG, CCR8, CERKL, APOBEC3G, SLA, TAGAP, TRAC, RP11-75L1.2, CCR6, CAMK4,
IL7R, SH2D1A, ZC3H12D, RP11-16E23.4, SH2D2A, RP11-177B4.1, TPT1P9, ARL6IP1P2, MKRN9P, FRMD4B, CXCR6, RPL17P33, WNT10A, ANGPT4, BBIP1, IKZF1, PTPRC, CCR7, RP11-404O13.4, RPL3P7, IFNG, CYTIP, VENTXP4, SYT11, ITGA4,
CXCR4, TAC4, GPR171, CD3D, GPR65, TPT1P10, ZNF831, HNRNPCP4, JAML, CD6, HNRNPA1P21, GPR183, GNLY, SELPLG, CD28, CXCR3, RP11-561B11.1, SPATA21, COX4I1P2, SLC7A9, FLJ42102, ACAP1, RP11-401E9.3, RP4-612B18.1, FYB1,
ZNF969P, CLEC2D, USP29, TSPYL2, IL12RB1, ZNF610, BTG1, RP11-307E17.11, RPL17P44, IL10RA, RP11-599B13.6, TNFAIP8, RP11-624L12.1, AL356053.1, IGLON5, NR4A3, TPT1P3, RGCC, KLRK1, AC004158.1, RP11-44D5.1, SAMSN1, PIGHP1, CREBRF, SLC16A12,
KCNA7, MOV10L1, CREM, CD2, LRRC74BNL, PRDM1, KLHL6, PMCHL1, TULP2, SP140, CD8B, ICOS, ZNF735, TNFSF14, AC144530.1, KRTAP9-6, KLRC1, SEPTIN6, TSHR, EVI2B, GRM6, LAX1, HSPH1, SFT2D3, SLC9A7P1,
PP2D1, BACH2, RGPD8, ZNF589, PHF5AP1, TNPO1P1, TMEM170A, RP11-400K9.1, ZNF416, IPCEF1, CD84, HLA-G, TMEM233, IL2, SKAP1, CD8A, ZNF335, TRAV8-6, STK17A, THEMIS, SLC25A41, RP11-58E21.1, RPL17P2, GFI1, ZNF234,
CTD-2349P21.1, EEF1A1P19, ADGRE5, SIK3, RP11-347C12.1, RP11-492I2.1, RASGEF1B, RPL3P12, AL645728.1, RP4-575N6.2, HOPX, QTMAN, CD53, HNRNPA1P34, GPR174, CHIAP2, PAG1, HSPA8P11, TPT1P4, PTMAP5, USP12PY, RP11-393N4.2, CHRNB3, RP11-956J14.2, SYTL3,
RPSAP4, RGPD1, TRBV2, CCDC157, RPSAP42, P2RY8, RP11-383G10.3, IQGAP2, RGS1, EEF1A1P38, TMEM191C, RP4-742C19.12, PIWIL2, RP1-130L23.1, POU3F1, TPT1P7, HERC3, SEMA4D, MKNK1, TPT1P14, TSEN2, RP11-136H13.2, RPL21P11, RP1-168P16.3, RP11-635N19.2,
RP11-747H12.5, OR8B6P, RORA, C10orf53, DENND2C, CARF, TMEM221, RP5-859M6.1, CYLD, ABRA, RP11-278L15.6, TERB2, XAGE5, GZMK, SPACA9, CD52, MYL6P4, ANKRD44, OFD1P15Y, RP11-848P1.9, N4BP1, RPSAP18, RP11-7F17.1, AC008155.1, VN1R46P,
NLRC3, UBE2L4, RP11-64C12.3, PABPC1P9, CYTH1, RP11-452N17.1, RP1-13D10.3, RPL7L1P3, SIRPG, HLA-L, ZNF684, PMCHL2, TRAV13-1, RP3-399J4.4, PIAS1, RGPD4, RP11-16L9.1, CEACAM22P, IGHV1OR21-1, MORC3, FNBP1, TRBV21-1, ARAP2, CD180, NLGN3,
RPL17P22, VSIG1, RPSAP9, PIK3CG, BTLA, TRAV38-2DV8, ZFAND2A, CCSER2, PARP8, IL2RB, FLT3LG, SCML4, FRMD8P1, EEF1A1P1, TPT1P2, RP4-635A23.3, INPP5K, AC019050.1, STAT5B, LDHBP1, EIF4EP4, RP11-1H8.4, EEF1A1P3, USE1, DDX59,
FNBP1P1, FBXW7, PPP1R27, RPL17P43, AC112198.1, ELMO2, CTD-3035D6.1, FASLG, RP11-253E3.1, RP11-24C14.1, XXYAC-YRM2136_A.2, RP11-402J7.2, STK4, AICDA, PZP2P, CDC42SE2, C1QTNF2, VAV1, IRAG2, RPS2P7, SLC2A3, RP11-184C23.4, PDE3B, PABPC3, AIPL1

Transcription factor: STAT4 (signal transducer and activator of transcription 4)
